GALNS
Homo sapiens, miEAA, miRTarBase mature

microRNAs (9):
hsa-miR-1909-3p hsa-miR-3918 hsa-miR-5189-3p hsa-miR-6132 hsa-miR-6511b-5p hsa-miR-6722-3p hsa-miR-6811-5p hsa-miR-6836-5p hsa-miR-6895-5p
